GO term: central nervous system maturation
Species: Bos taurus
Database: Gene Ontology annotations
Description: A developmental process, independent of morphogenetic (shape) change, that is required for the central nervous system to attain its fully functional state. The central nervous system is the core nervous system that serves an integrating and coordinating function. In vertebrates it consists of the brain and spinal cord. In those invertebrates with a central nervous system it typically consists of a brain, cerebral ganglia and a nerve cord.
Identifier: GO:0021626
Parent terms: is a anatomical structure maturation; part of central nervous system development
Aspect: biological process
Evidence codes: IEA electronic annotation

Genes annotated directly (1):
- CX3CR1 (C-X3-C motif chemokine receptor 1): involved in, IEA
